Organism: Xenopus laevis
Source: Alliance of Genome Resources disease annotations
Evidence codes: IEA electronic annotation

Associated genes (8):
- aipl1.L (aryl hydrocarbon receptor interacting protein like 1 L homeolog): implicated via orthology, IEA based on AIPL1 (Hsa)
- aipl1.S (aryl hydrocarbon receptor interacting protein like 1 S homeolog): implicated via orthology, IEA based on AIPL1 (Hsa)
- aqp4.L (aquaporin 4 L homeolog): implicated via orthology, IEA based on AQP4 (Hsa)
- aqp4.S (aquaporin 4 S homeolog): implicated via orthology, IEA based on AQP4 (Hsa)
- mmp1.L (matrix metallopeptidase 1 L homeolog): implicated via orthology, IEA based on MMP1 (Hsa)
- mmp1.S (matrix metallopeptidase 1 S homeolog): implicated via orthology, IEA based on MMP1 (Hsa)
- vsx2.L (visual system homeobox 2 L homeolog): implicated via orthology, IEA based on VSX2 (Hsa)
- vsx2.S (visual system homeobox 2 S homeolog): implicated via orthology, IEA based on VSX2 (Hsa)

Further genes annotated to more specific terms (40):
gnat2.S opn1lw.L pitx2.S bdnf.S cdh23.L bdnf.L atf6.L ush1c.L atf6.S pitx2.L pdzd7.L cnga3.L clrn1.L wfs1.S adgrv1.L myo7a.L pde6h.L ndp.L cdh23.S cngb3.L espn.L timm8a.L whrn.L clrn1.S wfs1.L
whrn.S ush1g.L cnga3.S prps1.L cisd2.S ndp.S opn1sw.L espn.S cisd2.L pcdh15.S arsg.L ush1g.S pcdh15.L pde6h.S ush1c.S

Disease: blindness
An eye disease characterized by a lack or loss of vision.
Identifier: DOID:1432
Synonyms: acquired blindness; amauroses; amaurosis; complete blindness; hysterical blindness; legal blindness
Parent terms: is a eye disease; is a Vision Disorders
Child terms with annotated genes: Norrie disease (2); color blindness (12); Deaf-Blind Disorders (26)
